mmu00680 Methane metabolism
Mus musculus, miEAA, miRWalk Pathways mature

microRNAs (4):
- mmu-let-7b-5p
- mmu-miR-223-3p
- mmu-miR-301b-3p
- mmu-miR-30e-5p
